NONHSAG011058
Homo sapiens, miEAA, NPInter precursor

microRNAs (4):
- hsa-mir-148a
- hsa-mir-148b
- hsa-mir-181c
- hsa-mir-24-1
